Set: PE(24:0/18:3(9Z,12Z,15Z))
Species: Homo sapiens
Database: Harmonizome dataset HMDB Metabolites of Enzymes
Link: http://www.hmdb.ca/metabolites/HMDB09722
Set type: metabolite
Association: protein-metabolite associations by manual literature curation
Measurement: association by literature curation

Genes (42):
- ABHD4 (abhydrolase domain containing 4, N-acyl phospholipase B)
- ATP10A (ATPase phospholipid transporting 10A (putative))
- ATP10B (ATPase phospholipid transporting 10B (putative))
- ATP10D (ATPase phospholipid transporting 10D (putative))
- ATP11A (ATPase phospholipid transporting 11A)
- ATP11B (ATPase phospholipid transporting 11B (putative))
- ATP11C (ATPase phospholipid transporting 11C (ATP11C blood group))
- ATP8A1 (ATPase phospholipid transporting 8A1)
- ATP8A2 (ATPase phospholipid transporting 8A2)
- ATP8B1 (ATPase phospholipid transporting 8B1)
- ATP8B2 (ATPase phospholipid transporting 8B2)
- ATP8B3 (ATPase phospholipid transporting 8B3)
- ATP8B4 (ATPase phospholipid transporting 8B4 (putative))
- ATP9A (ATPase phospholipid transporting 9A)
- CEPT1 (choline/ethanolamine phosphotransferase 1)
- NAPEPLD (N-acyl phosphatidylethanolamine phospholipase D)
- PEBP1 (phosphatidylethanolamine binding protein 1)
- PEBP4 (phosphatidylethanolamine binding protein 4)
- PEMT (phosphatidylethanolamine N-methyltransferase)
- PISD (phosphatidylserine decarboxylase)
- PLA2G10 (phospholipase A2 group X)
- PLA2G12B (phospholipase A2 group XIIB)
- PLA2G1B (phospholipase A2 group IB)
- PLA2G2D (phospholipase A2 group IID)
- PLA2G2E (phospholipase A2 group IIE)
- PLA2G2F (phospholipase A2 group IIF)
- PLA2G3 (phospholipase A2 group III)
- PLA2G4A (phospholipase A2 group IVA)
- PLA2G4B (phospholipase A2 group IVB)
- PLA2G5 (phospholipase A2 group V)
- PLA2G6 (phospholipase A2 group VI)
- PLD1 (phospholipase D1)
- PLD2 (phospholipase D2)
- PLD3 (phospholipase D family member 3)
- PLD4 (phospholipase D family member 4)
- PLSCR1 (phospholipid scramblase 1)
- PLSCR2 (phospholipid scramblase 2)
- PLSCR3 (phospholipid scramblase 3)
- PLSCR4 (phospholipid scramblase 4)
- PLSCR5 (phospholipid scramblase family member 5)
- PLTP (phospholipid transfer protein)
- SELENOI (selenoprotein I)
